Gene list: epithelioma cell line
Species: Homo sapiens
Database: Harmonizome dataset TISSUES Text-mining Tissue Protein Expression Evidence Scores
Set type: tissue
Association: protein-tissue associations from automated text-mining of biomedical literature
Measurement: association by text-mining

Genes (202):
NPY MPHOSPH10 NEU3 KLHL29 PYY CALCA CASP3 B3GNT4 ADM RAMP1 CALCB PENK CCK GMEB1 CPEB2 ADCY2 ADRA1A NEU1 ST6GALNAC4 RET MARCKS ADM2 VOPP1 ADRB1 CREB1
GRIK5 ANP32CP FLI1 JUN TXNL1 BAX IAPP LGALS4 ADRA1B PPY CALCRL GDNF NGF ZSCAN1 LGALS1 NET1 ADRB3 GRIK3 NOSIP B3GNT3 RAMP2 EWSR1 CD177 APP MZF1
SULT1A3 DRD4 TP53 BAG3 MCRIP2 B3GNT1 EDNRA NCSTN CCNB1 IGF1 PARP1 RXFP4 ANXA5 MYCN CLCF1 GSK3B HAS1 FGF2 ENO2 IGF2BP3 FLII MYC CCL1 AKT1 RAMP3
LGALS3 TF INSL5 HDAC2 CASP9 IGKV1-17 NEUROD6 THTPA GRIK2 HNRNPF ABCB5 PCSK1 CDC25C PSAP RNASEH2A NPFFR1 RAB4A TRPC5 EDN2 BIRC5 SOD2 MTA2 SULT1A4 PIAS4 ID1
GAB1 GRB2 HNRNPC CTSV DFFA GNA15 EMG1 NFKBIE GNA11 TPCN1 TPPP RBBP4 HTATIP2 CTF1 LDB3 CAT ECT2 NPY5R VDAC2 EDN3 TARDBP EPHB2 PIAS2 TNFSF10 GYS1
FAXDC2 EGR1 IGFBP2 HIF1A ELANE CKAP5 APH1A RXFP3 CASP2 NPY2R USH1C ATF1 NUP214 SEMA3C BCAT1 MELTF PSENEN LGALS7B PIAS3 YWHAB POU3F2 HDAC9 DST OAS1 NFIC
SFRP5 NFIX TLX3 ODC1 SLC6A2 MAPT MAPK8 PHOX2A ATF3 DHCR24 PDYN A2M CHRM1 MDC1 RAB11A EDN1 DNTT SPSB1 PIAS1 SDCBP CCN3 EPHA5 MMP10 TAT HCRT
RLN3 TNF CASP7 MMP2 EIF2S1 VAV1 NPS PRMT1 GPX1 EIF2AK3 PCSK2 NGFR ZYX BCL11B SYCN FGF8 FOS HHAT FURIN SCG5 CHAT MME CASP8 CARD17P HAT1
CAV1 ASRGL1
